# CYTH2

Organism: Homo sapiens
Source: miEAA, NPInter precursor

microRNAs (2):
hsa-mir-6807, hsa-mir-191
